Organism: Homo sapiens
Source: miEAA, MNDR precursor

microRNAs (1):
hsa-mir-196b

microRNA set: Leukemia lymphoblastic acute childhood
